Disease: essential fructosuria
Species: Homo sapiens
Database: Alliance of Genome Resources disease annotations
Description: A carbohydrate metabolic disorder characterized by elevated fructose levels in the blood and urine following ingestion of fructose and related sugars that has material basis in homozygous or compound heterozygous mutation in KHK on chromosome 2p23.3.
Identifier: DOID:0111680
Synonyms: Essential benign fructosuria; fructokinase deficiency; Fructosuria; Hepatic fructokinase deficiency; Ketohexokinase deficiency
Parent terms: is a autosomal recessive disease; is a Fructose Metabolism, Inborn Errors
Evidence codes: IAGP association of genotype and phenotype

Associated genes (1):
- KHK (ketohexokinase): implicated, IAGP
